# Regulatory T(Treg) cell, Esophagus, Esophageal Cancer

Organism: Homo sapiens
Source: CellMarker 2.0
Tissue: Esophagus
Condition: Esophageal Cancer

Marker genes (1):
- FOXP3 (forkhead box P3): experiment (PMID 31082908)

Cell Ontology: CL:0000815
Papers: IDO1 Expression Is Associated With Immune Tolerance and Poor Prognosis in Patients With Surgically Resected Esophageal Cancer. Annals of surgery 2019 (PMID 31082908)
